Organism: Canis lupus familiaris
Source: Gene Ontology annotations
Aspect: molecular function
Evidence codes: IEA electronic annotation

Genes annotated directly (1):
- PTDSS1 (phosphatidylserine synthase 1): enables, IEA

GO term: L-serine-phosphatidylcholine phosphatidyltransferase activity
Catalysis of the reaction: a 1,2-diacyl-sn-glycero-3-phosphocholine + L-serine = 1,2-diacyl-sn-glycero-3-phospho-L-serine + choline.
Identifier: GO:0106258
Parent terms: is a phosphotransferase activity, for other substituted phosphate groups
